# ventral spinal cord development

Organism: Danio rerio
Source: FishEnrichr library Phenotype GeneRIF Predicted zscore
Set type: genes predicted for the term from their co-expression with genes already linked to it

Genes (51):
- abcc6a (ATP binding cassette subfamily C member 6a)
- alcama (activated leukocyte cell adhesion molecule a)
- bsx (brain specific homeobox)
- ccdc80 (coiled-coil domain containing 80)
- ccn2a (cellular communication network factor 2a)
- cdh2 (cadherin 2, type 1, N-cadherin (neuronal))
- cdon (cell adhesion associated, oncogene regulated)
- chrna6 (cholinergic receptor, nicotinic, alpha 6)
- col11a2 (collagen, type XI, alpha 2)
- col18a1a (collagen type XVIII alpha 1 chain a)
- col2a1a (collagen, type II, alpha 1a)
- col4a6 (collagen, type IV, alpha 6)
- col9a1b (collagen, type IX, alpha 1b)
- dla (deltaA)
- egf (epidermal growth factor)
- entpd5a (ectonucleoside triphosphate diphosphohydrolase 5a)
- fgfr2 (fibroblast growth factor receptor 2)
- fgfr3 (fibroblast growth factor receptor 3)
- gli2a (GLI family zinc finger 2a)
- ihhb (Indian hedgehog signaling molecule b)
- jam3b (junctional adhesion molecule 3b)
- kitb (KIT proto-oncogene, receptor tyrosine kinase b)
- ldb2a (LIM domain binding 2a)
- mdka (midkine a)
- mef2ca (myocyte enhancer factor 2ca)
- meis1b (Meis homeobox 1 b)
- mespbb (mesoderm posterior bb)
- mgp (matrix Gla protein)
- net1 (neuroepithelial cell transforming 1)
- notch3 (notch receptor 3)
- nr2e1 (nuclear receptor subfamily 2, group E, member 1)
- nr2e3 (nuclear receptor subfamily 2, group E, member 3)
- nr2f1a (nuclear receptor subfamily 2, group F, member 1a)
- nrarpb (NOTCH regulated ankyrin repeat protein b)
- otx2b (orthodenticle homeobox 2b)
- pax6a (paired box 6a)
- pax6b (paired box 6b)
- plod1a (procollagen-lysine, 2-oxoglutarate 5-dioxygenase 1a)
- pou3f2b (POU class 3 homeobox 2b)
- ptch2 (patched 2)
- rasl11b (RAS-like, family 11, member B)
- scube1 (signal peptide, CUB domain, EGF-like 1)
- sema3d (sema domain, immunoglobulin domain (Ig), short basic domain, secreted, (semaphorin) 3D)
- shhb (sonic hedgehog signaling molecule b)
- six3b (SIX homeobox 3b)
- slit3 (slit homolog 3 (Drosophila))
- smad3a (SMAD family member 3a)
- sparc (secreted protein, acidic, cysteine-rich (osteonectin))
- tph2 (tryptophan hydroxylase 2 (tryptophan 5-monooxygenase))
- unc119a1 (unc-119 lipid binding chaperone a1)
- yap1 (Yes1 associated transcriptional regulator)
